# sodium:proton antiporter activity

Organism: Sus scrofa
Source: Gene Ontology annotations
Aspect: molecular function
Evidence codes: IBA biological aspect of ancestor; IEA electronic annotation; ISS sequence or structural similarity

Enables the transfer of a solute or solutes from one side of a membrane to the other according to the reaction: Na+(out) + H+(in) = Na+(in) + H+(out).

Genes annotated directly (4):
- SLC9A1 (solute carrier family 9 member A1): enables, IEA; IBA; ISS
- SLC9B2 (solute carrier family 9 member B2): enables, IEA
- SLC9A7 (solute carrier family 9 member A7): enables, IEA
- SLC9A2 (solute carrier family 9 member A2): enables, IEA

Genes annotated directly: enables, IEA; IBA (7):
- SLC9A4 (solute carrier family 9 member A4)
- SLC9A3 (solute carrier family 9 member A3)
- SLC9A9 (solute carrier family 9 member A9)
- SLC9A6 (solute carrier family 9 member A6)
- SLC9C1 (solute carrier family 9 member C1)
- SLC9A5 (solute carrier family 9 member A5)
- SLC9A8 (solute carrier family 9 member A8)

Further genes annotated to more specific terms (1):
SLC38A5

Identifier: GO:0015385
Synonyms: sodium/hydrogen antiporter activity; sodium:hydrogen antiporter activity; sodium:hydrogen exchange activity; sodium:hydrogen exchanger
Parent terms: is a sodium ion transmembrane transporter activity; is a metal cation:proton antiporter activity
Child terms with annotated genes: neutral amino acid, sodium:proton antiporter activity (1)
